# hyaline fibromatosis syndrome

Organism: Rattus norvegicus
Source: Rat Genome Database disease ontology annotations
Evidence codes: ISO sequence orthology

A connective tissue disease characterized by abnormal growth of hyalinized fibrous tissue especially around the subcutaneous regions on the scalp, ears, neck, face, hands, and feet, gingival hypertrophy, joint contractures, and osteolytic bone lesions that has material basis in homozygous or compound heterozygous mutation in the ANTXR2 gene on chromosome 4q21.21.

Genes annotated directly (3):
- Antxr2 (ANTXR cell adhesion molecule 2): ISO from OMIM; ISO from CTD PMID:12973667; ISO from ClinVar PMID:12973667
- B4galt1 (beta-1,4-galactosyltransferase 1): ISO from ClinVar PMID:25741868
- Col6a3 (collagen type VI alpha 3 chain): ISO from ClinVar PMID:25741868

Identifier: DOID:0111669
Synonyms: ANTXR2-RELATED CONDITION; Fibromatosis Hyalinica Multiplex Juvenilis; Fibromatosis Juvenile Hyaline; HFS; hyaline fibromatosis syndromes; infantile systemic hyalinoses
Parent terms: is a autosomal recessive disease; is a connective tissue disease; is a Genetic Skin Diseases
